Organism: Canis lupus familiaris
Source: Gene Ontology annotations
Aspect: molecular function
Evidence codes: IEA electronic annotation

Genes annotated directly (1):
- L3HYPDH: enables, IEA

GO term: trans-L-3-hydroxyproline dehydratase activity
Catalysis of the reaction: trans-L-3-hydroxyproline = 1-pyrroline-2-carboxylate + H2O + H+.
Identifier: GO:0050346
Parent terms: is a hydro-lyase activity
